Organism: Homo sapiens
Source: ChIP-Atlas target genes
Method: ChIP-seq peaks within 1 kb of the transcription start site, averaged over public experiments; at most 1,000 genes are listed

Genes ranked by mean peak score (1000):
DHX40, AIP, SPOP, UTP11, TMED1, RPA2, RFC1, VPS29, RAD9B, ZCWPW1, MEPCE, ZCCHC7, HLTF, GPR180, WDR36, ATL3, PHF20, AK2, RPL31, PAXBP1, TASOR, ZNF280C, ABCA3, HEMK2, FAM76A,
USP37, CNOT9, PMVK, HDAC2, DHDDS, RNF130, TAOK2, ZFYVE27, KDM3A, C10orf88, EVI5, SRP19, SYCE2, CCDC126, STK25, CSTF3, UBE2Q1, CDK5RAP3, COA3, CNTD1, ZNF473, VRK3, CC2D1A, BRME1, PPFIA4,
CEP295, KHSRP, ARFGAP3, PODXL2, CASP2, RIOK2, IKZF3, CNTRL, C5, LAGE3, CKLF-CMTM1, CKLF, AATF, TM9SF1, ZNF580, E2F6, SLC7A5, SFT2D2, RAB4A, ZMAT1, PNPO, EZH1, PC, XKR9, LACTB2,
KAT5, TMEM268, GALK2, FMNL3, ZFR, EXD1, CHP1, ZNF628, SGTA, USP14, EIF3B, EZR, NADK2, TRIM44, LUC7L, TTC28, TIMM22, DNAJC11, KIF2A, NSUN5, PIK3R3, RPS13, LOC112694756, NFE2L1, SETD5,
TXLNA, NOC3L, RHEB, SEH1L, TDRKH, CENPS-CORT, CENPS, ZNF280D, TRIM59, POLE4, TEX19, RRP1B, HSF2BP, ATP2A1, ALKBH2, PPT1, NKX3-2, SLC35A4, APBB3, NEK3, TBCB, POLR2I, NBPF1, MLF1, TBC1D15,
MIS12, DERL2, STX4, PSMD7, TRPC4AP, TRIM45, TCAIM, SLC37A4, CDK5RAP2, RAMAC, PMS2, AIMP2, BCL7C, UBE2S, HBQ1, CDC16, TEX15, THAP7, SCAPER, NRIP3, FHL2, SLC38A1, SF3A2, PLEKHJ1, CIMIP6,
ZNF292, SHC1, CKS1B, MFAP1, RNF32, LZTR1, KIF27, ERRFI1, NOP14, GRK4, PLLP, BUB3, CCDC107, LEMD3, HLCS, CNPY3, PDE12, KATNA1, MSL2, SNF8, L2HGDH, DMAC2L, AP1S1, HES6, GOLGA5,
CCDC66, EEA1, CERS6, LCLAT1, AEBP2, PTP4A2, EIF2B3, PRR3, GNL1, LMCD1, CAND1, EIF5A2, RANBP3, DDX56, MPDU1, LOC100996842, PDIA5, DIABLO, HNRNPF, RHBDD1, DBP, FYCO1, DERL3, MAPK8, TATDN2,
RPP25, AKAP10, KPNB1, RNF138, ARHGAP35, ZSCAN2, NSD2, EBNA1BP2, CFAP57, CPQ, COA7, SUGP2, ARMC6, RGS16, TCFL5, PRRC2A, TRAPPC8, SMIM12, STAG3, GPC2, CYP2R1, ZNF438, RAB3GAP2, PUF60, SLC49A4,
HSPBAP1, PCNA, CDIP1, TINF2, SREBF1, SLC2A8, MGA, AGPS, CPEB1, SMPD2, PPIL6, ZNF75A, TIGD7, TEX14, RAD51C, PGAP2, SLC33A2, PHF1, AKAP11, RNASEH2A, FANCD2, IRGM, SRSF1, GGACT, DDX50,
CHFR, MEX3D, ZNF529, TTC9C, HNRNPUL2, PPP2R5C, DLGAP4, LZTFL1, DEPDC7, PPM1B, ZBTB35, SASS6, NRBF2, TLR5, AGBL3, TCERG1, ENO1, PPIH, HCRT, SAE1, NME6, GCHFR, EIF4A1, CMTR2, PTPRS,
PDIA4, MPHOSPH6, NPL, DDX3X, WTAP, SOD2, IFT56, ZYG11A, DRC4, MAJIN, TMEM116, ERP29, UNK, CHMP3, LARP1, SLC17A5, TMEM185B, SEPHS2, LAP3, SMDT1, CTSH, CCDC28B, ZNF7, RPP40, THAP5,
DNAJB9, MRFAP1, ZNF785, XYLB, LAMP1, SLBP, LRRC8B, ZFPM1, CFAP20, PPFIA3, PIAS1, C19orf73, ANO10, ABHD5, FAM53A, HMGN3, HSPA9, CEP131, MAPT, QTRT2, CCDC191, BRWD1, CNOT1, GCC1, BCL7B,
COPS7A, HPS5, GTF2H1, TRIM33, SMC3, ARHGEF3, MTR, CTSF, ODC1, CCNJ, NUP62, IL4I1, ATF5, TESK2, RUFY3, ABRAXAS1, DGAT2, TSLIG1, RBBP4, EFCAB13, DLD, RMP64, TTC33, ACAD9, POT1,
SCAND3, SLC60A2, OPA1, SMAD2, MSH5, PCCB, RNF227, SPG11, C1orf74, GPC3, DUS3L, SRRM2, ZNF3, WDR89, NAGK, CSTF2T, CNOT4, ZNRF2, FAM111A, SAYSD1, REX1BD, AP3S2, CENPA, PIP4K2A, NAGA,
ADNP, MGAT1, GINS3, RMND1, MTHFD2, DCPH1, CAMTA1, PRORP, PPP2R3C, SUPV3L1, LIMD1, TMEM106B, TIGD2, YPEL1, TSLIG3A, USP4, ARHGEF10, DNAH14, RYBP, METTL2B, ZNF644, C15orf61, EVL, NEMP1, CUTA,
HGS, ARL16, KRI1, SLC25A36, CTDSPL, ANTKMT, CCDC6, UBE2V2, MXD1, NAA60, TIGD1, EIF4E2, SNRPD1, GPN3, FAM216A, GSR, TLE3, STT3B, HIRIP3, CD320, ZNF239, STXBP3, CTXN1, XRCC2, UFD1,
EIF4G3, CDC45, ARPP19, TIMELESS, SH3BGR, LCA5L, ALG8, EPHX2, TMEM263, AGGF1, DAZAP1, VPS16, PCED1A, DYRK3, RANBP2, UBE2D2, PGRMC2, RABGEF1, SLC35D4, ARF1, MEAF6, HMGCS1, FOXN2, GNL3L, SPAG4,
CFDP1, OLA1, NUDCD1, DGCR8, ALDH4A1, ANAPC11, ALYREF, SYCP2, FAM217B, BCAS3, TMEM109, DFFA, ABCC4, MLXIP, CCAR1, TMEM131L, CCDC83, TTC21B, NUP205, GID8, DIDO1, RNPC3, ROBO3, DCLRE1C, MRTO4,
EMC1, SCAI, LTV1, THNSL1, NUP214, MYO9B, HAUS8, TBX10, PALB2, DCTN5, FOXK2, LRP2BP, ANKRD37, INO80C, FMR1, COMMD4, EFCAB6, VMA21, POLR2M, FOXRED2, SHQ1, NFYB, SYNGR4, KPNA4, FRG1,
GLO1, RNF121, LOC100133315, ZNF566, PRKAR1B, INTS3, ARL17B, ARL17A, FAM24B, ELOVL3, MIS18BP1, PA2G4, GTF3C4, DDX31, UBAP2L, LTAP1, RTL10, GNB1L, GDI2, XXYLT1, ETS2, TOMM5, STX2, STARD3NL, SNAI1,
TEX22, ACVR1B, TMEM161A, ZBTB33, PDE7A, PGLS, LRRC10B, PRKAR1A, CCND2, UBE2M, TBXAS1, RAD50, HIPK2, RASL11B, SLC39A6, PAXX, CHEK1, MFF, LEKR1, AKT3, PDPR, SMG1, RPS6KC1, OTULIN, PAQR7,
WNK3, NUP155, PIP4P1, OBI1, DCTN4, PLEKHF2, MORC2, LARS1, COPS6, DUSP28, ANKMY1, IQCB1, EAF2, ASH2L, SKIC3, RECQL, GOLT1B, ARSK, MAPK1, RAB8A, C19orf25, TPD52L2, THUMPD3, ABLIM3, ILF3,
SMG9, RMC1, EPB41L5, AKR1A1, COX6A2, SLC33A1, STEAP1B, HINFP, PTPMT1, CELF1, AP3M2, ACTR5, PEDS1-UBE2V1, PEDS1, PROCA1, KRR1, FANCL, KEAP1, PNPT1, SP9, GATAD2A, MNS1, NGRN, LRRC61, ACTR3C,
ST3GAL3, PROSER1, NHLRC3, KCNH1, TPGS2, PSMA5, TWNK, PPIF, MRPL43, MZT1, BORA, RSPH3, PSMD3, C8orf88, URGCP, UBE2D4, EFHD1, UTP14A, ZC3H8, ULBP1, ESCO1, HHIPL1, CCDC85C, PSTK, ZNF274,
NUDT4B, INKA2, TRMT2A, RANBP1, LRRC8D, PPM1G, TRA2B, CENPF, MEX3C, TCF25, NAPEPLD, PPID, CLCN7, OSTM1, SDF2L1, SPHK1, SLC12A2, PTH2, GFY, IL10RA, WHR1, DXO, GINS2, ATOH7, PTHLH,
CALU, ZC3H11A, FAN1, PPOX, GTF3C3, FNIP1, KLF9, DYM, CISD1, UFSP1, RHOG, TUBGCP3, MED31, C17orf100, DMRTB1, KLHL36, TMEM138, CYB561A3, CCDC167, ELOVL1, ZNFX1, P4HB, WDR6, NUDT9, RCOR3,
NMRAL1, HMOX2, NUAK2, GCFC2, MECR, ECHDC1, PITPNA, MAP2K7, TOB1, DUSP23, RBM15, EXOSC5, BCKDHA, GOLGA8A, MDN1, GRN, B4GALT3, NR1D1, MKS1, CCDC137, HERC2, NUF2, ANXA2R, TLCD3B, RBM28,
UQCC2, ABCF1, RGCC, IP6K1, CELSR3, ZNF613, GLS2, ARLN, RAD54B, TTI1, RPRD1B, WASHC2C, PPA1, TNFRSF21, PYCR1, NEFH, SURF6, SNX15, FLAD1, AUNIP, RGS2, TSNAX, ZBTB9, HMGCR, DNA2,
ATG14, NUDT8, TRMO, PIMREG, KCNH4, STAT1, NAV2, ZNF460, TEX30, MESP2, C3orf52, ASF1B, TANC2, PDCD2L, ZNF304, EXOC3, SMC1B, RIBC2, RAP1A, NCOA7, GLB1L2, SEC14L1, MARCHF8, SLC44A1, YARS1,
S100PBP, ANKRD13A, HES4, SLX9, USP9X, SPTY2D1, HNRNPH1, TMA7, CCDC51, FEM1C, RPIA, ATG16L2, TMED5, CCDC18, KCTD13, ANKRD13C, ABCF3, DDX1, SPO11, NFX1, ZNF485, UCP2, NRTN, CDKN2C, NUMBL,
CNIH3, MEIOB, BCL6B, KLF5, RPL39L, LENG8, PSME3, ZNF783, DNAJA2, DYRK4, OPN3, CHML, CC2D2B, PARG, GIPC1, POLRMT, ZNF263, EPM2A, C2CD5, CDK11A, VPS45, IMPDH2, ARMC5, N4BP2, HNRNPH3,
RAD9A, TSPO, IFT38, SRSF10, ANKRD28, SEC24A, FBXL17, GINS1, RNASEH1, C1QTNF6, POGK, SLC7A8, NFATC3, TGIF2-RAB5IF, TGIF2, GOPC, EML4, DHPS, NPRL2, CYB561D2, USH1G, OTOP2, ZNF57, CDIN1, M6PR,
KLRG1, POLR1F, UBAP2, CADM4, ATP5F1E, MEF2A, ATP9B, COQ8A, CEP68, UTP18, TM2D1, MBTD1, POC1B-GALNT4, CMSS1, WDR26, L3HYPDH, JKAMP, LAPTM4B, INAFM2, UBE2G2, RMI2, IFT140, GGA2, CYRIB, ERCC6,
TBC1D13, GNPDA2, ATAD2, MCM7, AP4M1, SSR4, IDH3G, PLEKHG4, NCOA5, CDC5L, ZCCHC3, GBA1, METTL13, POU2F1, GTPBP3, SRFBP1, ZNF22, RBM6, TOLLIP, UBR4, POLR1B, CLN3, TMX3, CCDC102B, ATP5MC2,
COX20, GTF2A1, RTL8A, BIRC5, CRAMP1, RNF145, ZNF771, GSDMD, TMEM167B, SCAF11, PDE4A, EZH2, RDM1, AMN1, MBNL1, RBM8A, RWDD2B, PRELID3A, NUDT5, CDC123, TULP3, CENPI, SLC35B3, POLI, RGMB,
PSMA1, SS18L2, SEC22C, UBE2L3, RIMBP3C, RIMBP3B, AREG, ESYT2, RBL1, TUBB4B, ALG6, CLN6, PDLIM1, RIMBP3, IGSF9, REPIN1, PDXP, DDX39A, OCA2, TLL2, MRPS23, HDHD5, USP2, HNF4G, ZNF354B,
TCF12, PUM1, PAPOLA, CILP, NFIL3, RTL8B, ZBTB32, VEZT, FGD6, MRPL24, EPOP, POLR3G, MBLAC2, PNPLA8, KRTAP2-4, APLP1, TNFRSF8, ZNF84, VPS26C, ITGB3BP, EFCAB7, STARD10, RNF2, HERC1, SOS1,
ZBTB14, ALDOA, RAD51AP1, FERRY3, SMG7, CLCC1, NUBP1, PTCD2, PRRC2B, MRPS27, TOMM20, AHCYL2, GNB4, DLAT, ANKRD36C, TEAD3, TBC1D7-LOC100130357, TBC1D7, PRKDC, MCM4, CDK5R1, MTERF2, DNPH1, UTP25, SUPT5H,
MKRN1, GTPBP8, SLC7A6OS, PRMT7, NFYC, GTF3C6, KIFC1, PHF10, CENPH, CCNT1, HERC3, ABCF2, SET, MSH2, PPAT, PAICS, TRAM1, FOSL1, WDR35, POGLUT3, POLE2, EPB41L4B, DHX34, CYCS, PRIM1

Factor: L3MBTL2 (L3MBTL histone methyl-lysine binding protein 2)
